GO term: regulation of protein neddylation
Species: Rattus norvegicus
Database: Gene Ontology annotations
Description: Any process that modulates the frequency, rate or extent of protein neddylation.
Identifier: GO:2000434
Synonyms: regulation of RUB1-protein conjugation
Parent terms: is a regulation of protein modification by small protein conjugation or removal
Regulates: regulates protein neddylation
Child terms with annotated genes: negative regulation of protein neddylation (2); positive regulation of protein neddylation (5)
Aspect: biological process
Evidence codes: IEA electronic annotation; ISO sequence orthology; ISS sequence or structural similarity

Genes annotated directly (2):
- Dcun1d2 (defective in cullin neddylation 1 domain containing 2): involved in, IEA; ISO
- Dcun1d1 (defective in cullin neddylation 1 domain containing 1): involved in, ISO

Genes annotated directly: involved in, ISS; ISO (4):
Dcun1d3, Dcun1d5, Epas1, Hif1a

Further genes annotated to more specific terms (2):
- Cops9 (COP9 signalosome subunit 9)
- Dcun1d4 (defective in cullin neddylation 1 domain containing 4)
